# Hypoplastic iliac wing

Organism: Homo sapiens
Source: DisGeNET, all sources
Class: Anatomical Abnormality

Score 0.1 to 0.3 (22):
- ARSB (arylsulfatase B)
- RUNX2 (RUNX family transcription factor 2)
- ERCC8 (ERCC excision repair 8, CSA ubiquitin ligase complex subunit)
- COL2A1 (collagen type II alpha 1 chain)
- CREBBP (CREB binding lysine acetyltransferase)
- EP300 (EP300 lysine acetyltransferase)
- ERCC6 (ERCC excision repair 6, chromatin remodeling factor)
- EVC (EvC ciliary complex subunit 1)
- EZH2 (enhancer of zeste 2 polycomb repressive complex 2 subunit)
- GATA1 (GATA binding protein 1)
- IHH (Indian hedgehog signaling molecule)
- SMAD4 (SMAD family member 4)
- PCNT (pericentrin)
- TRAPPC2 (trafficking protein particle complex subunit 2)
- SOX9 (SRY-box transcription factor 9)
- TBX15 (T-box transcription factor 15)
- WNT7A (Wnt family member 7A)
- EED (embryonic ectoderm development)
- HDAC6 (histone deacetylase 6)
- DYM (dymeclin)
- EVC2 (EvC ciliary complex subunit 2)
- CCBE1 (collagen and calcium binding EGF domains 1)

UMLS: C1865027
